Gene list: LOVO LARGE INTESTINE
Species: Homo sapiens
Database: Enrichr library Cancer Cell Line Encyclopedia
Set type: genes highly expressed in a cancer cell line relative to other lines
Resource: https://portals.broadinstitute.org/ccle/home

Genes (69):
ABHD12B, AHCYL2, AKAP19, ALPG, ASIC5, ATP10B, ATP12A, AXIN2, BCL2L14, BTLA, C2CD4A, CALB1, CDH17, CFTR, CLIC5, CPLANE1, CYP2J2, CYP3A7, DMRT2, FAM131B, FAM151A, FAM3D, FBXO38, FOXD2, GCNT3,
GIPC2, GPA33, HAND1, HMGCS2, HNF4G, HOTTIP, HOXA11-AS, HOXA13, IGFL2, IL33, INO80, KRT37, KRT38, LGR5, LIN54, LOC100506797, LOC100507525, M1, MYO1A, P2RY1, PCK1, PCP4, PLA2G2A, PLCD1, PTPRO,
RASL11A, REG4, SCARNA17, SEMG1, SLC35D3, SLC6A20, SOWAHA, SPINK13, SPINK5, SPINK6, SPINK7, SPON1, ST6GAL2, TDO2, TRABD2A, TRIM31, TRIM69, TRIM7, ZNF503-AS1
